Organism: Caenorhabditis elegans
Source: WormEnrichr library GO Biological Process GeneRIF
Set type: genes linked to the term through PubMed papers that mention both

Genes (31):
- cam-1 (Tyrosine-protein kinase receptor cam-1)
- dpy-18 (Prolyl 4-hydroxylase subunit alpha-1)
- enu-3.1 (ENhancer of Uncoordination)
- erm-1 (Moesin/ezrin/radixin homolog 1)
- fln-1 (Calponin-homology (CH) domain-containing protein;FiLamiN (actin binding protein) homolog)
- hlh-3 (Helix-loop-helix protein 3)
- lin-14 (Protein lin-14)
- lin-17 (Frizzled-4)
- max-2 (Serine/threonine-protein kinase max-2;non-specific serine/threonine protein kinase)
- mig-15 (Serine/threonine-protein kinase mig-15)
- ncx-9 (Mitochondrial sodium/calcium exchanger protein)
- par-4 (Serine/threonine-protein kinase par-4)
- rack-1 (Small ribosomal subunit protein RACK1)
- rpm-1 (E3 ubiquitin-protein ligase rpm-1)
- sax-3 (Protein sax-3)
- spon-1 (Spondin-1)
- unc-116 (Kinesin heavy chain)
- unc-119 (Protein unc-119)
- unc-14 (RUN domain-containing protein)
- unc-33 (Amidohydrolase-related domain-containing protein;Protein unc-33)
- unc-40 (Netrin receptor unc-40)
- unc-5 (Netrin receptor unc-5)
- unc-51 (Serine/threonine-protein kinase unc-51)
- unc-6 (Netrin unc-6)
- unc-61 (Septin;Septin-type G domain-containing protein)
- unc-71 (Disintegrin and metalloproteinase domain-containing protein unc-71)
- unc-73 (CRAL-TRIO domain-containing protein;DH domain-containing protein;Rho guanine nucleotide exchange factor 26;Triple functional domain protein)
- vang-1 (Vang-like protein)
- vem-1 (Protein vem-1)
- wrk-1 (Ig-like domain-containing protein)
- wve-1 (WH2 domain-containing protein;Wiskott-Aldrich syndrome protein family member)

Gene list: motor neuron axon guidance (GO:0008045)
